Compound: CP55940
Species: Homo sapiens
Database: Probes & Drugs

Targets (22):
- AMPC: biochemical pActivity 5.1
- APEX1 (apurinic/apyrimidinic endodeoxyribonuclease 1): biochemical pActivity 4.45
- BLM (BLM RecQ like helicase): biochemical pActivity 4.55
- CNR1 (cannabinoid receptor 1): agonist; biochemical pActivity 8.85; cellular pActivity 8.31
- CNR2 (cannabinoid receptor 2): agonist; biochemical pActivity 8.9; cellular pActivity 8.21
- CYP2C19 (cytochrome P450 family 2 subfamily C member 19): biochemical pActivity 4.6
- CYP2C9 (cytochrome P450 family 2 subfamily C member 9): biochemical pActivity 4.6
- CYP2D6 (cytochrome P450 family 2 subfamily D member 6 (gene/pseudogene)): biochemical pActivity 4.5
- FTL (ferritin light chain): biochemical pActivity 4.85
- GMNN (geminin DNA replication inhibitor): biochemical pActivity 5.15
- GPR18 (G protein-coupled receptor 18): cellular pActivity 5.22
- GPR55 (G protein-coupled receptor 55): agonist; biochemical pActivity 8.3; cellular pActivity 5.79
- HIF1A (hypoxia inducible factor 1 subunit alpha): biochemical pActivity 4.5
- KMT2A (lysine methyltransferase 2A): biochemical pActivity 4.85
- LMNA (lamin A/C): biochemical pActivity 4.78
- MEN1 (menin 1): biochemical pActivity 4.85
- MTOR (mechanistic target of rapamycin kinase): cellular pActivity 4.68
- NFO: biochemical pActivity 4.5
- NPSR1 (neuropeptide S receptor 1): biochemical pActivity 4.9
- PMP22 (peripheral myelin protein 22): biochemical pActivity 4.52
- TRPV1 (transient receptor potential cation channel subfamily V member 1): cellular pActivity 8.0
- TSHR (thyroid stimulating hormone receptor): biochemical pActivity 5.2
